INPP1
Homo sapiens, miEAA, NPInter mature

microRNAs (14):
hsa-miR-655-3p, hsa-miR-369-3p, hsa-miR-27a-3p, hsa-miR-27b-3p, hsa-miR-373-3p, hsa-miR-374a-3p, hsa-miR-616-3p, hsa-miR-1257, hsa-miR-3125, hsa-miR-494-3p, hsa-miR-583, hsa-miR-3148, hsa-miR-374b-3p, hsa-miR-634
